Chrysomya rufifacies: curated Gene Ontology annotations
Source: UniProt-GOA
Evidence codes: ISS sequence or structural similarity

nucleus (cellular component, GO:0005634)
- SXL (Sex-lethal homolog): located in, ISS
